Child Development Disorders, Pervasive
Homo sapiens, Harmonizome dataset CTD Gene-Disease Associations

Link: http://ctdbase.org/detail.go?type=disease&acc=MESH:D002659
Set type: disease
Association: gene-disease associations by manual literature curation
Measurement: association by literature curation

Genes (93):
- AVPR1A (arginine vasopressin receptor 1A)
- MEF2C (myocyte enhancer factor 2C)
- DPYD (dihydropyrimidine dehydrogenase)
- OXTR (oxytocin receptor)
- PCDH9 (protocadherin 9)
- ANKRD11 (ankyrin repeat domain 11)
- DIO3 (iodothyronine deiodinase 3)
- DIO2 (iodothyronine deiodinase 2)
- GRIN2B (glutamate ionotropic receptor NMDA type subunit 2B)
- CHD8 (chromodomain helicase DNA binding protein 8)
- NRXN1 (neurexin 1)
- NRXN2 (neurexin 2)
- BDNF (brain derived neurotrophic factor)
- DHCR24 (24-dehydrocholesterol reductase)
- SNTG2 (syntrophin gamma 2)
- UPP2 (uridine phosphorylase 2)
- RYR2 (ryanodine receptor 2)
- CEP41 (centrosomal protein 41)
- SLC16A2 (solute carrier family 16 member 2)
- LAMC3 (laminin subunit gamma 3)
- HEY1 (hes related family bHLH transcription factor with YRPW motif 1)
- DPP6 (dipeptidyl peptidase like 6)
- GTF2I (general transcription factor IIi)
- PTCHD1 (patched domain containing 1)
- DPP10 (dipeptidyl peptidase like 10)
- TBL1X (transducin beta like 1 X-linked)
- DIPK2B (divergent protein kinase domain 2B)
- MTNR1A (melatonin receptor 1A)
- MTNR1B (melatonin receptor 1B)
- IL1RAPL1 (interleukin 1 receptor accessory protein like 1)
- MECP2 (methyl-CpG binding protein 2)
- SOX5 (SRY-box transcription factor 5)
- SOX9 (SRY-box transcription factor 9)
- LRRTM3 (leucine rich repeat transmembrane neuronal 3)
- MRTFB (myocardin related transcription factor B)
- DIPK2A (divergent protein kinase domain 2A)
- CNTNAP2 (contactin associated protein 2)
- CIRBP (cold inducible RNA binding protein)
- JARID2 (jumonji and AT-rich interaction domain containing 2)
- FOXP1 (forkhead box P1)
- SHANK3 (SH3 and multiple ankyrin repeat domains 3)
- HFE (homeostatic iron regulator)
- NLGN4X (neuroligin 4 X-linked)
- DRD4 (dopamine receptor D4)
- SCN1A (sodium voltage-gated channel alpha subunit 1)
- GABRB3 (gamma-aminobutyric acid type A receptor subunit beta3)
- RELN (reelin)
- RAI1 (retinoic acid induced 1)
- LRRN3 (leucine rich repeat neuronal 3)
- MIR486-1 (microRNA 486-1)
- SFSWAP (splicing factor SWAP)
- ITGB3 (integrin subunit beta 3)
- DLG4 (discs large MAGUK scaffold protein 4)
- DLX1 (distal-less homeobox 1)
- NTSR1 (neurotensin receptor 1)
- GPR50 (G protein-coupled receptor 50)
- MZF1 (myeloid zinc finger 1)
- IGF1 (insulin like growth factor 1)
- P2RX4 (purinergic receptor P2X 4)
- ACVR2A (activin A receptor type 2A)
- ANXA3 (annexin A3)
- PRL (prolactin)
- TNPO3 (transportin 3)
- DRD2 (dopamine receptor D2)
- MCM2 (minichromosome maintenance complex component 2)
- PRDX6 (peroxiredoxin 6)
- HSPD1 (heat shock protein family D (Hsp60) member 1)
- CEBPA (CCAAT enhancer binding protein alpha)
- MYH14 (myosin heavy chain 14)
- NR5A2 (nuclear receptor subfamily 5 group A member 2)
- IL1RAPL2 (interleukin 1 receptor accessory protein like 2)
- CRYAA (crystallin alpha A)
- OPRD1 (opioid receptor delta 1)
- TUBA8 (tubulin alpha 8)
- ANXA2 (annexin A2)
- COX10 (cytochrome c oxidase assembly factor heme A:farnesyltransferase COX10)
- XDH (xanthine dehydrogenase)
- SLIT3 (slit guidance ligand 3)
- CHD2 (chromodomain helicase DNA binding protein 2)
- CHAC1 (ChaC glutathione specific gamma-glutamylcyclotransferase 1)
- SREBF1 (sterol regulatory element binding transcription factor 1)
- FOS (Fos proto-oncogene, AP-1 transcription factor subunit)
- CHST1 (carbohydrate sulfotransferase 1)
- ANTXR1 (ANTXR cell adhesion molecule 1)
- MAOA (monoamine oxidase A)
- RSRP1 (arginine and serine rich protein 1)
- NFIL3 (nuclear factor, interleukin 3 regulated)
- FRZB (frizzled related protein)
- ATF6B (activating transcription factor 6 beta)
- APP (amyloid beta precursor protein)
- PLD1 (phospholipase D1)
- RPA2 (replication protein A2)
- EGR1 (early growth response 1)
